regulation of response to reactive oxygen species
Gallus gallus, Gene Ontology annotations

Any process that modulates the frequency, rate or extent of response to reactive oxygen species.

Identifier: GO:1901031
Synonyms: regulation of response to active oxygen species; regulation of response to AOS; regulation of response to reactive oxidative species; regulation of response to reactive oxygen intermediate; regulation of response to ROI; regulation of response to ROS
Parent terms: is a regulation of response to oxidative stress
Regulates: regulates response to reactive oxygen species
Child terms with annotated genes: regulation of removal of superoxide radicals (5)
Aspect: biological process
Evidence codes: IEA electronic annotation

Genes annotated directly: involved in, IEA (4):
SESN2, SESN3, SESN4, SESN1

Further genes annotated to more specific terms (5):
CD36, FBLN5, GCH1, NFE2L2, ATP7A
